Set: tsg
Species: Homo sapiens
Database: Harmonizome dataset GeneRIF Biological Term Annotations
Set type: biological term
Association: gene-biological term associations from literature-supported statements describing functions of genes
Measurement: association by literature curation

Genes (14):
APC, BAP1, BMPER, FEZF2, KAT2B, PTPN12, RASEF, RASSF1, SLIT2, TES, TGFB1, TOB1, TWSG1, VHL
